Disease: neurodevelopmental disorder with hypotonia, stereotypic hand movements, and impaired language
Species: Saccharomyces cerevisiae S288C
Database: Alliance of Genome Resources disease annotations
Description: An autosomal dominant intellectual developmental disorder that is characterized by global developmental delay with hypotonia, poor motor development with limited walking, impaired intellectual development with poor or absent speech, and behavioral abnormalities and that has material basis in an autosomal dominant mutation of the MEF2C gene on chromosome 5q14.3.
Identifier: DOID:0070050
Synonyms: autosomal dominant mental retardation 20; INTELLECTUAL DISABILITY, STEREOTYPIC MOVEMENTS, EPILEPSY, AND/OR CEREBRAL MALFORMATIONS; MEF2C-related condition; MEF2C-related disorder; Mental retardation, stereotypic movements, epilepsy, and/or cerebral malformations; MRD20
Parent terms: is a autosomal dominant intellectual developmental disorder; is a epilepsy; is a stereotypic movement disorder; is a Muscle Hypotonia; is a speech disorder
Evidence codes: IEA electronic annotation

Associated genes (2):
- RLM1 (Rlm1p): implicated via orthology, IEA based on MEF2C (Hsa)
- SMP1 (Smp1p): implicated via orthology, IEA based on MEF2C (Hsa)
